microRNA set: COQ10B
Species: Homo sapiens
Database: miEAA, NPInter mature

microRNAs (67):
- hsa-miR-562
- hsa-miR-2053
- hsa-miR-548k
- hsa-miR-920
- hsa-miR-18a-3p
- hsa-miR-155-3p
- hsa-miR-520a-3p
- hsa-miR-606
- hsa-miR-106a-3p
- hsa-miR-378f
- hsa-miR-2054
- hsa-miR-875-3p
- hsa-miR-9-3p
- hsa-miR-452-3p
- hsa-miR-1208
- hsa-miR-106b-3p
- hsa-miR-655-3p
- hsa-miR-378h
- hsa-miR-302a-3p
- hsa-miR-378d
- hsa-miR-4500
- hsa-miR-548n
- hsa-miR-301a-3p
- hsa-miR-218-2-3p
- hsa-miR-378b
- hsa-miR-4300
- hsa-miR-3192-5p
- hsa-miR-20a-3p
- hsa-miR-21-3p
- hsa-miR-147a
- hsa-miR-18b-3p
- hsa-miR-590-3p
- hsa-miR-4314
- hsa-miR-19a-3p
- hsa-miR-622
- hsa-miR-378c
- hsa-miR-519b-3p
- hsa-miR-892a
- hsa-miR-518c-3p
- hsa-miR-648
- hsa-miR-378a-3p
- hsa-miR-569
- hsa-miR-4302
- hsa-miR-374a-3p
- hsa-miR-190a-5p
- hsa-miR-3201
- hsa-miR-374b-3p
- hsa-miR-7-2-3p
- hsa-miR-190b-5p
- hsa-miR-19b-1-5p
- hsa-miR-301b-3p
- hsa-miR-373-3p
- hsa-miR-130b-3p
- hsa-miR-17-3p
- hsa-miR-20b-3p
- hsa-miR-584-5p
- hsa-miR-4458
- hsa-miR-369-3p
- hsa-miR-146a-3p
- hsa-miR-32-3p
- hsa-miR-574-3p
- hsa-miR-4318
- hsa-miR-595
- hsa-miR-378e
- hsa-miR-422a
- hsa-miR-186-3p
- hsa-miR-378i
